Organism: Mus musculus
Source: MSigDB 2026.2.Mm, Mammalian Phenotype Ontology

Members (57):
- Abca12 (ATP-binding cassette, sub-family A member 12)
- Acer1 (alkaline ceramidase 1)
- Ahr (aryl-hydrocarbon receptor)
- Alox12b (arachidonate 12-lipoxygenase, 12R type)
- Atf6b (activating transcription factor 6 beta)
- Awat2 (acyl-CoA wax alcohol acyltransferase 2)
- Blmh (bleomycin hydrolase)
- Card14 (caspase recruitment domain family, member 14)
- Cst6 (cystatin E/M)
- Ctsl (cathepsin L)
- Degs1 (delta 4-desaturase, sphingolipid 1)
- Dgat1 (diacylglycerol O-acyltransferase 1)
- Dmkn (dermokine)
- Dsg4 (desmoglein 4)
- Ercc2 (excision repair cross-complementing rodent repair deficiency, complementation group 2)
- Erp44 (endoplasmic reticulum protein 44)
- Fam83h
- Flg (filaggrin)
- Foxp3 (forkhead box P3)
- Grhl3 (grainyhead like transcription factor 3)
- Hsd3b7 (hydroxy-delta-5-steroid dehydrogenase, 3 beta- and steroid delta-isomerase 7)
- Ikbkg (inhibitor of kappaB kinase gamma)
- Itgb2 (integrin beta 2)
- Keap1 (kelch-like ECH-associated protein 1)
- Klk11 (kallikrein related-peptidase 11)
- Krt1 (keratin 1)
- Krt10 (keratin 10)
- Krt2 (keratin 2)
- Krtap17-1 (keratin associated protein 17-1)
- Lbr (lamin B receptor)
- Ldlr (low density lipoprotein receptor)
- Lrig1 (leucine-rich repeats and immunoglobulin-like domains 1)
- Lypd6 (LY6/PLAUR domain containing 6)
- Mefv (Mediterranean fever)
- Mid2 (midline 2)
- Naxd (NAD(P)HX dehydratase)
- Nfkbia (nuclear factor of kappa light polypeptide gene enhancer in B cells inhibitor, alpha)
- Nfkbiz (nuclear factor of kappa light polypeptide gene enhancer in B cells inhibitor, zeta)
- Plscr4 (phospholipid scramblase 4)
- Pstpip2 (proline-serine-threonine phosphatase-interacting protein 2)
- Rag1 (recombination activating 1)
- Relb (Relb proto-oncogene, NFKB subunit)
- Scd1 (stearoyl-Coenzyme A desaturase 1)
- Sharpin (SHANK-associated RH domain interacting protein)
- Slc27a4 (solute carrier family 27 (fatty acid transporter), member 4)
- Slc39a2 (solute carrier family 39 (zinc transporter), member 2)
- Smg6 (SMG6 nonsense mediated mRNA decay factor)
- Snap29 (synaptosomal-associated protein 29)
- Spink5 (serine peptidase inhibitor, Kazal type 5)
- St14 (suppression of tumorigenicity 14 (colon carcinoma))
- Terf2ip (telomeric repeat binding factor 2, interacting protein)
- Tfap2b (transcription factor AP-2 beta)
- Tiparp (TCDD-inducible poly(ADP-ribose) polymerase)
- Trpv3 (transient receptor potential cation channel, subfamily V, member 3)
- Ttc7 (tetratricopeptide repeat domain 7)
- Vrk3 (vaccinia related kinase 3)
- Xpa (xeroderma pigmentosum, complementation group A)

Gene list: MP_SCALY_SKIN
loss of the outer layer of the epidermis in thick, dry scale-like patches
Exact source: MP:0001192
